# 5-phosphoribose 1-diphosphate biosynthetic process

Organism: Macaca mulatta
Source: Gene Ontology annotations
Aspect: biological process
Evidence codes: IBA biological aspect of ancestor; IEA electronic annotation

The chemical reactions and pathways resulting in the formation of 5-phosphoribose 1-diphosphate, also known as 5-phosphoribosyl-1-pyrophosphate.

Genes annotated directly (4):
- PRPS1 (phosphoribosyl pyrophosphate synthetase 1): involved in, IBA; IEA
- PRPS1L1 (phosphoribosyl pyrophosphate synthetase 1 like 1): involved in, IBA; IEA
- PRPS2 (phosphoribosyl pyrophosphate synthetase 2): involved in, IEA; IBA
- PRPSAP1 (phosphoribosyl pyrophosphate synthetase associated protein 1): involved in, IBA

Identifier: GO:0006015
Synonyms: 5-phosphoribose 1-diphosphate anabolism; 5-phosphoribose 1-diphosphate biosynthesis; 5-phosphoribose 1-diphosphate formation; 5-phosphoribose 1-diphosphate synthesis; 5-phosphoribosyl-1-pyrophosphate biosynthesis; 5-phosphoribosyl-1-pyrophosphate biosynthetic process
Parent terms: is a ribose phosphate biosynthetic process; is a 5-phosphoribose 1-diphosphate metabolic process
